# Reservosome

Organism: Homo sapiens
Source: Harmonizome dataset COMPARTMENTS Text-mining Protein Localization Evidence Scores 2025
Set type: cellular component
Association: protein-cellular component associations from automated text-mining of biomedical literature
Measurement: association by text-mining

Genes (245):
LMLN, RAB18, ADAM7, LGALS3BP, TEPSIN, CTSL, FBF1, FDPS, GABARAPL2, GABARAPL1, ATG3, CYP51A1, MYOF, CALR, CEPT1, CTSB, ABCA1, DDI1, ERV3-1, ERVFRD-1, MYOC, CMC2, MASP1, AP4E1, PITRM1,
ERVW-1, LAP3, RAB11A, GDPD1, ATG10, UBP1, AP1M1, GDPD3, MAN2B1, ATG7, UGGT1, SLC22A7, RPL9, NPC2, GAPDH, FYRD1, RAB5A, LMAN1, PEMT, PRUNE1, ATP12A, ATP4A, HAL, ZNF260, HM13,
POU2F3, AMDHD1, TFRC, GMPR, SLPI, NTM, C4A, SNAP91, RAB2A, NPC1, ENTPD2, C4B, MEST, HNRNPC, SLC6A1, SLC38A11, TAAR9, TCN2, MPZ, SEC61A2, NKAIN2, KNG1, AUP1, HMGCS1, CTSD,
CPA5, UQCRFS1, TOP1MT, CTSS, PEX19, PIWIL4, TAMALIN, TBPL1, DGAT2, ATG12, PIWIL1, HPR, VPS4A, KCNIP4, PLA2G2D, GLYCTK, LDLR, RBP5, CDC50B, PEX16, SYT7, PLIN4, AP5S1, CD55, PNPLA5,
ARPC5, PRKACG, SPEF1, PRKCA, PRKACB, GOT1L1, TBL3, ENPP2, ENPEP, KLKB1, ABCB7, HMGCS2, SNRNP40, MFNG, GOLT1A, C1S, EIF2AK4, PABPC1, ATAT1, RSL24D1, ATG5, PLIN2, TMSB15B, ATG4C, PGK2,
PPA1, PPIA, ARPC5L, ZNF740, CDC26, GALK1, ATG4D, GABARAP, MTAP, ATG4A, PEX11A, MYO1B, H2AZ1, GNPDA2, C3, LAMP2, PKDCC, ICE2, SERPINH1, PNISR, EIF2S1, CD59, RAB14, GATB, C1R,
WIPI1, PLIN5, HMGCR, MYH13, RBKS, SLC7A4, PSD2, HLCS, ARL8A, SLC48A1, CAPN6, MCOLN1, IL10, EIF4E3, PXMP2, RAB32, CAPN2, LSM8, SLC25A21, AP5M1, PRB2, LAMP1, TOP1, CTSK, DNAJB1,
MOCS2, SERPING1, MVK, UROS, ABCB5, CC2D1A, RAB43, BDKRB2, TLR2, RAB30, PXDNL, PXDN, PGM2, BIN3, CD8A, PIK3C3, RPL36A, FCN1, MTCH1, CCL7, ANXA5, TCF7L2, KRT18, LDHD, CLTCL1,
GNPDA1, PLIN3, LPIN3, DGAT1, C6orf89, ACTR10, PUM3, FECH, GALM, IFNG, BLMH, BECN1, CD46, MND1, LSM7, AKR1C3, PABPC3, TLR3, TGFB1, TNF, IGF2R, ABCC1, H4C7, TMEM165, POLR2L,
ALDH7A1, APOL1, TRAPPC3, MCCC1, HSPA4, FITM2, NTSR2, CLTC, H4C15, TP53INP1, SLC25A40, SENP3, DEFA1, SLC7A6, FN1, CMPK1, CYCS, AZIN2, SLC7A3, NBEA

Link: http://amigo.geneontology.org/amigo/term/GO:0106123
